Relations of Homo sapiens FAM161B in curated interaction databases, through Pathway Commons

FAM161B interacts with ABI2 (IntAct/BioGRID) [PMID 32296183]; ACAD8 (IntAct/BioGRID) [PMID 28514442, 33961781]; ANKRD23 (IntAct) [PMID 32296183]; BICD2 (IntAct/BioGRID) [PMID 32296183]; BLOC1S2 (IntAct/BioGRID) [PMID 32296183]; BORCS6 (IntAct/BioGRID) [PMID 32296183]; CARD9 (IntAct/BioGRID) [PMID 32296183]; CBY1 (IntAct/BioGRID) [PMID 32296183]; CCDC125 (IntAct/BioGRID) [PMID 32296183]; CCDC13 (IntAct/BioGRID) [PMID 32296183]; CCDC136 (BioGRID) [PMID 32296183]; CCDC138 (IntAct/BioGRID) [PMID 32296183]; CCDC172 (IntAct/BioGRID) [PMID 32296183]; CCDC57 (IntAct/BioGRID) [PMID 32296183]; CCDC83 (IntAct/BioGRID) [PMID 32296183]; CCDC88B (IntAct/BioGRID) [PMID 32296183]; CDR2 (IntAct) [PMID 32296183]; CDR2L (IntAct/BioGRID) [PMID 32296183]; CEP55 (IntAct/BioGRID) [PMID 32296183]; CEP70 (IntAct/BioGRID) [PMID 32296183]; CHMP4B (BioGRID) [PMID 31586073]; CINP (IntAct/BioGRID) [PMID 32296183]; CTNNA3 (IntAct/BioGRID) [PMID 32296183]; DDI1 (IntAct/BioGRID) [PMID 32296183]; ECT2 (BioGRID) [PMID 31586073].
FAM161B interacts with EXOSC8 (IntAct/BioGRID) [PMID 32296183]; GAS8 (IntAct/BioGRID) [PMID 32296183]; GOLGA2 (IntAct/BioGRID) [PMID 32296183]; GOLGA6A (IntAct/BioGRID) [PMID 32296183]; GOLGA6L9 (IntAct/BioGRID) [PMID 32296183]; GPSM1 (IntAct/BioGRID) [PMID 32296183]; HAUS1 (IntAct/BioGRID) [PMID 32296183]; HOMER3 (IntAct/BioGRID) [PMID 32296183]; HOOK2 (IntAct/BioGRID) [PMID 32296183]; HSF2BP (IntAct/BioGRID) [PMID 32296183]; ISY1 (IntAct/BioGRID) [PMID 32296183]; KIAA1328 (IntAct/BioGRID) [PMID 32296183]; KIF14 (BioGRID) [PMID 31586073]; KIF20A (BioGRID) [PMID 31586073]; KLHL15 (IntAct/BioGRID) [PMID 28514442, 33961781]; LZTS1 (IntAct/BioGRID) [PMID 32296183]; MAPRE3 (IntAct/BioGRID) [PMID 32296183]; MDFI (IntAct/BioGRID) [PMID 32296183]; MEIS3 (IntAct/BioGRID) [PMID 32296183]; MID2 (IntAct/BioGRID) [PMID 32296183]; MIPOL1 (IntAct/BioGRID) [PMID 32296183]; MTUS2 (IntAct/BioGRID) [PMID 32296183]; NDUFB7 (IntAct/BioGRID) [PMID 32296183]; NECAB2 (IntAct/BioGRID) [PMID 32296183]; NR3C1 (BioGRID) [PMID 27803151].
FAM161B interacts with OIP5 (IntAct/BioGRID) [PMID 32296183]; PICK1 (IntAct/BioGRID) [PMID 32296183]; PLAGL2 (IntAct/BioGRID) [PMID 32296183]; PNMA1 (IntAct/BioGRID) [PMID 32296183]; PPP2R3C (IntAct/BioGRID) [PMID 32296183]; RINT1 (IntAct/BioGRID) [PMID 32296183]; SH3BP5L (IntAct/BioGRID) [PMID 32296183]; SMAD2 (BIND/IntAct/BioGRID) [PMID 15231748]; SPDEF (IntAct/BioGRID) [PMID 32296183]; SRGAP2B (IntAct/BioGRID) [PMID 32296183]; STX11 (IntAct/BioGRID) [PMID 32296183]; STX1B (IntAct/BioGRID) [PMID 32296183]; SYCE1 (IntAct/BioGRID) [PMID 32296183]; TEX11 (IntAct/BioGRID) [PMID 32296183]; TEX12 (IntAct/BioGRID) [PMID 32296183]; TFIP11 (IntAct/BioGRID) [PMID 32296183]; TRAF1 (IntAct/BioGRID) [PMID 32296183]; TRAF2 (IntAct/BioGRID) [PMID 32296183]; TRIM15 (IntAct/BioGRID) [PMID 32296183]; TSGA10 (IntAct/BioGRID) [PMID 32296183]; TSNAXIP1 (IntAct/BioGRID) [PMID 32296183]; TTC23 (IntAct/BioGRID) [PMID 32296183]; TTC23L (IntAct/BioGRID) [PMID 32296183]; USH1G (IntAct/BioGRID) [PMID 32296183]; USHBP1 (IntAct/BioGRID) [PMID 32296183].
FAM161B interacts with VPS52 (IntAct/BioGRID) [PMID 32296183]; ZC4H2 (IntAct/BioGRID) [PMID 32296183]; ZNF212 (IntAct) [PMID 32296183]; ZRANB1 (IntAct/BioGRID) [PMID 32296183].